Organism: Homo sapiens
Source: miEAA, miRTarBase mature

microRNAs (15):
- hsa-miR-374b-5p
- hsa-miR-3659
- hsa-miR-4640-5p
- hsa-miR-6790-5p
- hsa-miR-3617-5p
- hsa-miR-98-5p
- hsa-miR-7855-5p
- hsa-miR-4726-5p
- hsa-miR-4790-5p
- hsa-miR-641
- hsa-miR-4658
- hsa-miR-375-3p
- hsa-miR-6895-5p
- hsa-miR-15a-5p
- hsa-miR-4710

microRNA set: CDKN2B
